Organism: Rattus norvegicus
Source: miEAA, GO Annotations indirect mature

microRNAs (2):
rno-miR-92b-3p, rno-miR-25-3p

microRNA set: superoxide-generating NAD(P)H oxidase activity (GO:0016175)
